# MP_DECREASED_INTERLEUKIN_2_SECRETION

Organism: Mus musculus
Source: MSigDB 2026.2.Mm, Mammalian Phenotype Ontology

reduction in the production or release of a soluble substance elaborated by antigen- or mitogen-stimulated T-cells which induces DNA synthesis in naive lymphocytes

Members (57):
Zap70 Hrh1 Nedd4 Malt1 Tnfrsf1b Sash3 Itk Nfkbid Orai1 Fas Skap1 Sh2d2a Nme2 Bcl2l1 Tnfrsf9 Cadm1 Prkd2 Fyb1 Pik3cg Col10a1 Cd1d1 Nfkb1 Fcer1g Hivep3 Btla
Ccl5 Vstm5 Cd74 Cd28 Tnfsf11 Vav1 Mgat5 Rasgrf2 Tnfsf4 Pou2af1 Card11 Gadd45b Cacnb4 Ccr2 Dbnl Bhlhe40 Il2rg Coro1a Ahnak Map4k3 Arhgef6 Ppp3ca Carmil2 Fyn Rap1a
Fpr2 Tnfsf14 Tespa1 Lcp2 Bhlhe41 Prkcq Il1b

Exact source: MP:0008688
